Organism: Homo sapiens
Source: Rat Genome Database disease ontology annotations
Evidence codes: EXP inferred from experiment; IAGP association of genotype and phenotype

Genes annotated directly (1):
- DDX59 (DEAD-box helicase 59): EXP from CTD; IAGP from ClinVar; IAGP from OMIM; 4 more

Disease: orofaciodigital syndrome V
An orofaciodigital syndrome that is characterized by postaxial polydactyly and median cleft of the upper lip and has material basis in homozygous mutation in the DDX59 gene on chromosome 1q32.
Identifier: DOID:0060375
Synonyms: DDX59-RELATED CONDITION; OFD5; OFDS V; oral-facial-digital syndrome 5; oral-facial-digital syndrome, type V; orofaciodigital syndrome 5
Parent terms: is a autosomal recessive disease; is a orofaciodigital syndrome
